Organism: Homo sapiens
Source: Harmonizome dataset TISSUES Text-mining Tissue Protein Expression Evidence Scores
Set type: tissue
Association: protein-tissue associations from automated text-mining of biomedical literature
Measurement: association by text-mining

Genes (12):
- HAS2 (hyaluronan synthase 2)
- HAS3 (hyaluronan synthase 3)
- COL2A1 (collagen type II alpha 1 chain)
- COL1A1 (collagen type I alpha 1 chain)
- TGFBR2 (transforming growth factor beta receptor 2)
- SMAD2 (SMAD family member 2)
- PDGFB (platelet derived growth factor subunit B)
- ACTB (actin beta)
- ACTG1 (actin gamma 1)
- CD68 (CD68 molecule)
- ITGAM (integrin subunit alpha M)
- CD44 (CD44 molecule (IN blood group))

Gene list: hyalocyte cell line
